Organism: Mus musculus
Source: Rat Genome Database disease ontology annotations
Evidence codes: IAGP association of genotype and phenotype; IDA direct assay; IEP expression pattern; IMP mutant phenotype; ISO sequence orthology

Genes annotated directly (63):
- Adipoq (adiponectin, C1Q and collagen domain containing): IMP PMID:20935231
- Ager (advanced glycosylation end product-specific receptor): ISO from CTD PMID:30659203
- Alb (albumin): ISO PMID:24365562
- Ccl11 (C-C motif chemokine ligand 11): disease progression, ISO PMID:17983873
- Ccl2 (C-C motif chemokine ligand 2): disease progression, ISO PMID:20966041
- Ccr5 (C-C motif chemokine receptor 5): IEP PMID:16284650; IMP PMID:17883726; ISO PMID:15526056
- Chi3l1 (chitinase 3 like 1): IMP PMID:20656949
- Clptm1l (CLPTM1-like): severity, ISO PMID:21622582
- Csf3 (colony stimulating factor 3 (granulocyte)): treatment, ISO PMID:19537526
- Cst3 (cystatin C): severity, ISO PMID:27994288
- Ctss (cathepsin S): severity, ISO PMID:27994288
- Cx3cl1 (C-X3-C motif chemokine ligand 1): IEP PMID:18772344
- Cxcl1 (C-X-C motif chemokine ligand 1): IEP PMID:17023518
- Cxcl10 (C-X-C motif chemokine ligand 10): ISO PMID:15526056
- Cxcl3 (C-X-C motif chemokine ligand 3): IEP PMID:17023518
- Cxcl5 (C-X-C motif chemokine ligand 5): IEP PMID:17023518
- Cxcl9 (C-X-C motif chemokine ligand 9): ISO PMID:15526056
- Cxcr3 (C-X-C motif chemokine receptor 3): ISO PMID:15526056
- Cyp2a5 (cytochrome P450, family 2, subfamily a, polypeptide 5): ISO from CTD PMID:12832682
- Defb1 (defensin beta 1): IEP PMID:18699806
- Ednra (endothelin receptor type A): ISO PMID:19897563
- Egr1 (early growth response 1): IEP PMID:16601242; ISO PMID:11021835 | resistance, IMP PMID:18830406
- Elane (elastase, neutrophil expressed): ISO PMID:12186827
- Eln (elastin): ISO from CTD PMID:25106431
- Ephx1 (epoxide hydrolase 1, microsomal): ISO PMID:12579334; ISO PMID:20525719; ISO from CTD PMID:9288046 | susceptibility, ISO PMID:9288046
- Fga (fibrinogen alpha chain): ISO PMID:20949089
- Gclc (glutamate-cysteine ligase, catalytic subunit): ISO PMID:19879314
- Gstm1 (glutathione S-transferase, mu 1): susceptibility, ISO PMID:20495862
- Gstm3 (glutathione S-transferase, mu 3): ISO PMID:19723343
- Gstm5 (glutathione S-transferase, mu 5): ISO PMID:19723343
- Gstp1 (glutathione S-transferase, pi 1): ISO PMID:20525719
- Hdac2 (histone deacetylase 2): IEP PMID:24040961 | treatment, ISO PMID:23326540
- Hhip (Hedgehog-interacting protein): IMP PMID:25763110
- Hmox1 (heme oxygenase 1): ISO from CTD PMID:10631150 | susceptibility, ISO PMID:10631150
- Il13 (interleukin 13): IMP PMID:11067861
- Il17ra (interleukin 17 receptor A): IMP PMID:21647421
- Il18 (interleukin 18): IMP PMID:17400729; ISO PMID:23392573
- Il1rl1 (interleukin 1 receptor-like 1): treatment, IMP PMID:30952808
- Ins2 (insulin II): treatment, ISO PMID:21950537
- Itgb6 (integrin beta 6): IAGP from MouseDO; IMP PMID:12634787; ISO from CTD PMID:12634787
- Keap1 (kelch-like ECH-associated protein 1): ISO PMID:18559366 | onset, IMP PMID:19520915
- Mmp12 (matrix metallopeptidase 12): ISO from CTD PMID:12634787
- Mmp1a (matrix metallopeptidase 1a (interstitial collagenase)): ISO PMID:17363767
- Mmp1b (matrix metallopeptidase 1b (interstitial collagenase)): ISO PMID:17363767
- Mmp2 (matrix metallopeptidase 2): ISO PMID:19897563; ISO from CTD PMID:25106431
- Mmp9 (matrix metallopeptidase 9): ISO PMID:18408070; ISO PMID:19897563; ISO from CTD PMID:25106431 | treatment, ISO PMID:14605041
- Nfe2l2 (nuclear factor, erythroid derived 2, like 2): ISO PMID:18559366
- Nfkbia (nuclear factor of kappa light polypeptide gene enhancer in B cells inhibitor, alpha): treatment, ISO PMID:20472710
- Nos2 (nitric oxide synthase 2, inducible): IEP PMID:20956973; IMP PMID:22000010; ISO PMID:20472710
- Nos3 (nitric oxide synthase 3, endothelial cell): IEP PMID:20956973
- Nqo1 (NAD(P)H dehydrogenase, quinone 1): ISO PMID:18559366
- Pgf (placental growth factor): IEP PMID:17023518
- Ppargc1a (peroxisome proliferative activated receptor, gamma, coactivator 1 alpha): IDA PMID:23144332
- Ptger2 (prostaglandin E receptor 2 (subtype EP2)): treatment, IDA PMID:19765669
- Ptgs2 (prostaglandin-endoperoxide synthase 2): ISO PMID:20472710
- Scnn1b (sodium channel, nonvoltage-gated 1 beta): ISO from CTD PMID:27982104
- Sftpc (surfactant associated protein C): susceptibility, ISO PMID:18038590
- Smpd3 (sphingomyelin phosphodiesterase 3, neutral): ISO PMID:20448054
- Tacr1 (tachykinin receptor 1): IMP PMID:19445658
- Tgfb1 (transforming growth factor, beta 1): ISO from CTD PMID:12634787 | severity, ISO PMID:18670143
- Tlr2 (toll-like receptor 2): IEP PMID:18399852
- Tlr4 (toll-like receptor 4): IAGP from MouseDO; IMP PMID:17053835
- Tnf (tumor necrosis factor): ISO from CTD PMID:25106431

Genes annotated directly: IAGP from MouseDO (8):
- Kl (klotho)
- Mus81 (MUS81 structure-specific endonuclease subunit)
- Jun (Jun proto-oncogene, AP-1 transcription factor subunit)
- Smo (smoothened, frizzled class receptor)
- Ptma (prothymosin alpha)
- Fut8 (fucosyltransferase 8)
- Bloc1s6 (biogenesis of lysosomal organelles complex-1, subunit 6, pallidin)
- Fstl1 (follistatin-like 1)

Shown not to apply (1):
- Ephx1 : no association, ISO PMID:10853854

Further genes annotated to more specific terms (1):
- Spink5 (serine peptidase inhibitor, Kazal type 5)

Disease: pulmonary emphysema
A chronic obstructive pulmonary disease that is characterized by permanent enlargement of air spaces distal to the terminal bronchioles and the destruction of the alveolar walls.
Identifier: DOID:9675
Synonyms: Centriacinar Emphysema; centriacinar emphysemas; Centrilobular Emphysema; centrilobular emphysemas; Focal Emphysema; focal emphysemas
Parent terms: is a chronic obstructive pulmonary disease; is a Emphysema
Child terms with annotated genes: centrilobular emphysema (1)
